# CCNL1 (cyclin L1)

Organism: Homo sapiens
Source: LncTarD

Positively regulated targets (1):
- FOXO1 (forkhead box O1): Polycystic ovary syndrome, apoptosis process(+); PMID 33552682
